Organism: Homo sapiens
Source: Harmonizome
Gene-disease associations curated from genetic association studies

## aldosterone responsiveness to angiotensin
disease cluster belonging to disease group metabolic (Genetic Association Database)
Genes: NPPA

## epilepsy, tonic-clonic
Genes: CYP2D6, GABRG2

## myoclonic epilepsy, juvenile
Genes: CHRNA4, EFHC1

## alcoholism; serotonin syndrome
disease cluster belonging to disease group chemdependency (Genetic Association Database)
Genes: SLC6A4

## candidiasis; graft vs host disease
disease cluster belonging to disease group unknown (Genetic Association Database)
Genes: CLEC7A

## von hippel-lindau syndrome (vhl).
OMIM mapping confirmed by DO. [LS]. (Human Disease Ontology, DOID_14175)
Genes: VHL

## disc degeneration, lumbar spine
disease cluster belonging to disease group aging (Genetic Association Database)
Genes: COL9A3

## lattice corneal dystrophy type 1
Type I lattice corneal dystrophy (LCDI) is a frequent form of stromal corneal dystrophy (see this term) characterized by a network of delicate interdigitating branching filamentous opacities within the cornea with progressive visual impairment and no systemic manifestations. (Orphanet Rare Disease Ontology, Orphanet_98964)
Genes: TGFBI

## abruptio placentae
A placenta disease that is characterized by separation of the placental lining from the uterus of the mother. (Human Disease Ontology, DOID_9667)
Genes: IL1RN, MTHFD1, MTHFR

## methamphetamine abuse; psychoses
disease cluster belonging to disease group chemdependency (Genetic Association Database)
Genes: GSTP1

## ovarian hyperandrogenism
disease cluster belonging to disease group metabolic (Genetic Association Database)
Genes: AR

## mother and child behavior
disease cluster belonging to disease group unknown (Genetic Association Database)
Genes: DRD2

## frontotemporal dementia
A basal ganglia disease characterized by progressive neuronal loss predominantly involving the frontal and/or temporal lobes of the brain resulting in a gradual and progressive decline in behavior or language. (Human Disease Ontology, DOID_9255)
Genes: APOE, GRN, MAPT, PSEN1

## gastrointestinal neoplasms
Genes: MLH1, OGG1, TP53, TYMS, XRCC1

## palmoplantar pustulosis
Genes: LTA, TNF

## glucose; lactose intolerance
disease cluster belonging to disease group metabolic (Genetic Association Database)
Genes: LCT

## hyperuricemia; uric acid
disease cluster belonging to disease group metabolic (Genetic Association Database)
Genes: SLC22A12, SLC22A2

## delay discounting
disease cluster belonging to disease group psych (Genetic Association Database)
Genes: COMT

## hellp syndrome; inflammation; pre-eclampsia
disease cluster belonging to disease group reproduction (Genetic Association Database)
Genes: NOD2, TLR4

## brain concussion
Genes: APOE, MAPT

## gastrointestinal hemorrhage;
Hemorrhage affecting the gastrointestinal tract. (Human Phenotype Ontology, HP_0002239)
Genes: CYP2C9, VKORC1

## parkinson disease, essential tremor
disease cluster belonging to disease group neurological (Genetic Association Database)
Genes: LINGO1

## coagulation disorder
disease cluster belonging to disease group hematological (Genetic Association Database)
Genes: CYP2C9, F7

## blind vision; blindness; choroidal neovascularization; macular degeneration
disease cluster belonging to disease group unknown (Genetic Association Database)
Genes: ARMS2, CFH, HTRA1

## eating disorder
A specific developmental disorder that is characterized by abnormal eating habits that may involve either insufficient or excessive food intake to the detriment of an individual's physical and emotional health. (Human Disease Ontology, DOID_8670)
Genes: IGF2, SLC6A3, SLC6A4

## l-lactate dehydrogenase
disease cluster belonging to disease group metabolic (Genetic Association Database)
Genes: KCNQ1

## aspergillosis; graft vs host disease
disease cluster belonging to disease group infection (Genetic Association Database)
Genes: IL10

## depressive disorder, major; nausea
disease cluster belonging to disease group psych (Genetic Association Database)
Genes: HTR2A, MAOA

## dermatomyositis; disease progression
disease cluster belonging to disease group immune (Genetic Association Database)
Genes: HLA-DQA1, TNF

## cyp3a5 expression
disease cluster belonging to disease group metabolic (Genetic Association Database)
Genes: CYP3A5


Collection: GAD Gene-Disease Associations
